Organism: Homo sapiens
Source: Enrichr library DisGeNET
Set type: genes associated with a disease
Resource: https://www.disgenet.org

Genes (9):
UGGT1, SLCO1B3, IKBKB, GPX1, HMOX1, UGT1A1, G6PD, NCOR1, IGF1

Gene list: Hyperbilirubinemia, Neonatal
